regulation of heart contraction
Gallus gallus, Gene Ontology annotations

Any process that modulates the frequency, rate or extent of heart contraction. Heart contraction is the process in which the heart decreases in volume in a characteristic way to propel blood through the body.

Identifier: GO:0008016
Synonyms: regulation of cardiac contraction
Parent terms: is a regulation of blood circulation
Regulates: regulates heart contraction
Child terms with annotated genes: regulation of the force of heart contraction (8); regulation of heart rate (48); negative regulation of heart contraction (5); positive regulation of heart contraction (10); regulation of cardiac muscle contraction (37); cardiac conduction (30); regulation of cardiac conduction (9)
Aspect: biological process
Evidence codes: IEA electronic annotation

Genes annotated directly: involved in, IEA (5):
- CAV3 (caveolin 3)
- TNNT2 (troponin T2, cardiac type)
- PLN (phospholamban)
- KCNE5 (potassium voltage-gated channel subfamily E regulatory subunit 5)
- CHRM2 (cholinergic receptor muscarinic 2)

Further genes annotated to more specific terms (75):
MYL3, HCN4, EDN2, DLG1, CASQ2, ATP2B4, KCNE2, KCNJ5, KCNQ1, NKX2-5, TMEM161B, CTNNA3, DSP, CALM1, CACNA2D1, A0A8V1A1B4, CACNA1C, JUP, MYL2, KCNE3, CAV1, EDN3, ZC3H12A, TNNI3K, KCNE1,
CLIC2, DSG2, STC1, RNLS, ADRB3, RYR2, FGF13, ADRB1, ATP2A2, CACNB2, BMP10, PKP2, ATP1B1, CACNA1D, NOS1, KCNE4, TGFB2, KCNH2, P2RX4, SCN4B, MYH7, GJC3, AGT, FKBP1A, SCN5A,
DMD, RNF207, LOC395944, SNTA1, GJA5, AGTR2, EDNRB, TMEM65, MYBPC3, MYL4, KCNJ2, GPD1L, SLC1A1, ADRA1B, GRK2, SRC, KCNH6, A0A8V0ZHG0, GSTO2, GCH1, EHD3, AKAP9, ANK2, A0A8V0Z6Z5, A0A8V0YDX3
